Organism: Homo sapiens
Source: Enrichr library Rare Diseases AutoRIF ARCHS4 Predictions
Set type: genes associated with a disease
Resource: https://amp.pharm.mssm.edu/geneshot/

Genes (200):
ABCB4, ABCD1, AC236040.1, ACO1, ACOT12, ACSM5, ADH1A, AFM, AGPAT2, AGXT, AGXT2, AKR1C4, AKT1, AKT1S1, ALDH4A1, ANG, ANGPTL3, ANKRD52, ANXA11, AP5B1, APH1A, APOA5, APOC1, APOC2, APOC4-APOC2,
ARAP1, ARG1, BAAT, BOK, C3P1, C4BPA, C6, C8A, C8B, CANT1, CAPNS1, CD81, CEBPB, CENPB, CERS2, CFHR2, CFHR5, CHMP4B, CHPF2, CLPTM1, CLUH, CPB2, CTDSP1, CYP2C8, CYP2C9,
CYP2D6, CYP2E1, CYP4A11, DIO1, DNASE1L1, DPYS, EHBP1L1, EIF4G1, ELF4, EPHX1, ERF, ERGIC1, ESRRA, F12, F9, FAM120A, FETUB, FLII, FMO3, FURIN, GAA, GJB1, GLYAT, GNAI2, GNB2,
GRINA, GRN, HAO1, HAO2, HDLBP, HP, HPD, HPR, HPX, HSD17B6, IGF2R, IL13RA1, IMPDH1, INHBC, INPPL1, IRAK1, ISY1-RAB43, ITIH1, ITIH4, KIAA2013, KLF16, KNG1, LAMP1, LASP1, LDHD,
LRP1, LRP10, MAN2B1, MAPKAPK2, MAT1A, MBL2, METRNL, MGAT1, MGAT4B, MYH9, MYO1C, MYO9B, NADK, NAGLU, NDST1, NFE2L1, NIBAN2, NUCB1, OAF, OGFR, ORM2, OSGIN1, OTC, P4HB, PACSIN2,
PAH, PC, PCNX3, PICALM, PIEZO1, PLEKHM2, PLEKHO2, PLG, PLXNB2, PNPLA2, PON1, POR, PRKACA, PROC, PXDC1, PXN, PYGL, RAB1B, RAB35, RAB5C, RAD23B, RP4-608O15.3, RP5-966M1.6, RPS6KA4, RTP3,
RXRA, SAA4, SBNO2, SCAF1, SCYL1, SDF4, SDS, SEC61A1, SERPINA4, SERPINC1, SH3BP5L, SLC10A1, SLC22A1, SLC22A7, SLC2A2, SLC38A10, SLC39A7, SLC4A2, SLCO1B1, SQSTM1, SRXN1, STEAP3, STK40, SURF4, SZRD1,
TBC1D9B, TFE3, TIMP2, TLN1, TMBIM1, TMEM127, TMEM250, TNFRSF1A, TPD52L2, TRIM25, TST, UBTD1, UGT1A4, UGT2B4, UPF1, UROC1, VASP, VPS37C, VTN, WDR1, WDR81, ZDHHC5, ZNF787, ZNF865, ZYX

Gene list: Hypoglycemia with deficiency of glycogen synthetase in the liver
